# Fasciitis

Organism: Homo sapiens
Source: Enrichr library PheWeb 2019
Set type: genes mapped to variants associated with a trait
Resource: http://pheweb.sph.umich.edu/

Genes (24):
- ACSS1 (acyl-CoA synthetase short chain family member 1)
- ADAM21 (ADAM metallopeptidase domain 21)
- APMAP (adipocyte plasma membrane associated protein)
- CADM2 (cell adhesion molecule 2)
- CASP9 (caspase 9)
- CDH8 (cadherin 8)
- CNKSR2 (connector enhancer of kinase suppressor of Ras 2)
- DACT1 (dishevelled binding antagonist of beta catenin 1)
- ERBB4 (erb-b2 receptor tyrosine kinase 4)
- ERC2 (ELKS/RAB6-interacting/CAST family member 2)
- EYS (EGF-like photoreceptor maintenance factor)
- FBXO8 (F-box protein 8)
- IPMK (inositol polyphosphate multikinase)
- IRX5 (iroquois homeobox 5)
- ISX (intestine specific homeobox)
- LRRTM4 (leucine rich repeat transmembrane neuronal 4)
- MSX2 (msh homeobox 2)
- OPN5 (opsin 5)
- SERTM1 (serine rich and transmembrane domain containing 1)
- SGCZ (sarcoglycan zeta)
- ST8SIA6 (ST8 alpha-N-acetyl-neuraminide alpha-2,8-sialyltransferase 6)
- STX8 (syntaxin 8)
- SYNJ2BP (synaptojanin 2 binding protein)
- TTC7B (tetratricopeptide repeat domain 7B)
